oxolinic acid
Homo sapiens, DSigDB

Evidence: PubChem bioassay activity

Targets (3):
- ABCB1 (ATP binding cassette subfamily B member 1)
- CBX1 (chromobox 1): Potency 0.0067 uM
- CYP1A2 (cytochrome P450 family 1 subfamily A member 2)
